Organism: Rattus norvegicus
Source: Gene Ontology annotations
Aspect: molecular function
Evidence codes: IBA biological aspect of ancestor; ISO sequence orthology; ISS sequence or structural similarity

Genes annotated directly (2):
- Il6r: contributes to, ISO | enables, ISS; ISO
- Il6st (interleukin 6 cytokine family signal transducer): contributes to, IBA; ISO

GO term: interleukin-6 receptor activity
Combining with interleukin-6 and transmitting the signal from one side of the membrane to the other to initiate a change in cell activity.
Identifier: GO:0004915
Synonyms: IL-6 receptor activity; IL-6R
Parent terms: is a cytokine receptor activity
